# centrosome

Organism: Dictyostelium discoideum
Source: Gene Ontology annotations
Aspect: cellular component
Evidence codes: HDA high-throughput direct assay; IBA biological aspect of ancestor; IDA direct assay; IEA electronic annotation; ISS sequence or structural similarity; TAS traceable author statement

A structure comprised of a core structure (in most organisms, a pair of centrioles) and peripheral material from which a microtubule-based structure, such as a spindle apparatus, is organized. Centrosomes occur close to the nucleus during interphase in many eukaryotic cells, though in animal cells it changes continually during the cell-division cycle.

Genes annotated directly (66):
- aarA (hypothetical protein): located in, TAS PMID:15548420
- arpA (actin related protein 1): located in, IDA PMID:15496465; TAS PMID:15548420; IEA
- aurK (Aurora family protein kinase): located in, TAS PMID:15548420; IDA PMID:18326585
- cak1-1 (casein kinase I): located in, TAS PMID:15548420
- cak1-2 (casein kinase I): located in, TAS PMID:15548420
- cenA (hypothetical protein): located in, IDA PMID:11713866; IEA
- clasp (CLIP-associating protein): located in, TAS PMID:15548420
- cycB (G2/M-specific cyclinB): located in, IDA PMID:39329697
- DDB_G0270150 (centrosomal protein 103 kDa): located in, IDA PMID:19466752
- DDB_G0272620 (hypothetical protein): located in, IDA PMID:29844016
- DDB_G0274013 (hypothetical protein): located in, IDA PMID:29844016
- DDB_G0275495 (centrosomal protein 91 kDa): located in, IDA PMID:19466752
- DDB_G0275861 (hypothetical protein): located in, IDA PMID:36598819
- DDB_G0276109 (hypothetical protein): located in, IDA PMID:35159217
- DDB_G0278793 (hypothetical protein): located in, IDA PMID:25318674
- DDB_G0278809 (centrosomal protein 148 kDa): located in, IDA PMID:19466752
- DDB_G0282485 (centrosomal protein 44 kDa): located in, IDA PMID:19466752
- DDB_G0282851 (hypothetical protein): is active in, IDA PMID:25607232
- DDB_G0283111 (centrosomal protein 75 kDa): located in, IDA PMID:19466752
- DDB_G0285313 (hypothetical protein): is active in, IDA PMID:19466752; IDA PMID:34572033
- DDB_G0288241 (hypothetical protein): located in, TAS PMID:15548420
- DDB_G0290509 (centrosomal protein 55 kDa): located in, IDA PMID:19466752; IDA PMID:22744750
- DDB_G0292142 (centrosomal protein 39 kDa): located in, IDA PMID:19466752
- DDB_G0293544 (centrosomal protein 248 kDa): located in, IDA PMID:19466752
- dhcA (cytoplasmic dynein heavy chain): located in, IDA PMID:15186508; TAS PMID:15548420
- dicA (cytoplasmic dynein intermediate chain): located in, TAS PMID:15548420
- dynA (dynactin 150 kDa subunit): located in, TAS PMID:15548420
- dynB (dynactin 50 kDa subunit): located in, TAS PMID:15548420
- eb1 (microtubule-associated protein EB1): located in, IEA | part of, IDA PMID:12134070
- eif3d (eIF-3 zeta): located in, TAS PMID:15548420
- exoc4 (exocyst complex subunit 4): located in, ISS; IEA
- fttB (hypothetical protein): located in, IDA (existence overlaps mitotic cytokinesis) PMID:25298405
- gpbB (hypothetical protein): located in, HDA PMID:16512674
- gskA (GSK family protein kinase): is active in, IDA (existence starts and ends during mitotic cytokinesis) PMID:23787121
- H3v1 (histone H3 domain-containing protein): located in, IDA PMID:20675719
- hook (hook family protein): located in, TAS PMID:15548420
- icpA (inner centromere protein, ARK binding region family protein): located in, IDA PMID:18326585
- kif6 (SAM domain-containing protein): located in, TAS PMID:15548420
- mad1 (mitotic spindle assembly checkpoint protein 1): is active in, IDA (existence starts and ends during mitotic anaphase) PMID:19466752
- mps1 (TTK family protein kinase): located in, TAS PMID:15548420
- mtaA (XMAP215 family protein): is active in, IDA PMID:10769206; IDA PMID:15186508; IDA PMID:18326585; IBA | located in, IEA
- ndrA (NDR family protein kinase): is active in, IDA (existence overlaps mitotic interphase) PMID:21134080
- ndrC (NDR family protein kinase): is active in, IBA | located in, IDA PMID:24986648
- nek2 (NEK family protein kinase): is active in, IDA PMID:11956323; IBA
- ngap (C2 domain-containing protein): located in, TAS PMID:15548420
- nudE (Lis-interacting protein): is active in, IBA | located in, TAS PMID:15548420
- numA (calmodulin-binding protein): located in, IDA (existence overlaps mitotic cell cycle) PMID:21327858
- orcB (origin recognition complex subunit 2): colocalizes with, IDA PMID:17391056
- phr2AB (protein phosphatase 2A B55 regulatory subunit): colocalizes with, IDA PMID:10452519; IDA PMID:30133996 | located in, IEA
- pkaC (PKA family protein kinase): located in, TAS PMID:15548420
- pkaR (protein kinase A regulatory subunit): located in, TAS PMID:15548420
- plk (polo family protein kinase): located in, IDA PMID:19466752
- pppA (protein phosphatase 2A scaffold subunit): colocalizes with, TAS PMID:15548420
- ranA (GTP-binding nuclear protein Ran): located in, TAS PMID:15548420; HDA PMID:16512674
- scy1 (N-terminal kinase-like protein): located in, TAS PMID:15548420
- sepA (armadillo repeat-containing protein): located in, IDA PMID:19479821; IEA
- spc97 (spindle pole body component 97): located in, IDA PMID:12018385; IEA
- spc98 (spindle pole body component 98): located in, IDA PMID:12018385; TAS PMID:15548420; IEA
- spg1 (small GTPase): located in, IDA PMID:16957294; IDA PMID:19479821
- sun1 (SUN domain-containing protein 1): colocalizes with, IDA PMID:19632001
- svkA (STE20 family protein kinase): located in, IDA (existence overlaps mitotic cytokinesis) PMID:18042625; IEA
- tacc1 (transforming acidic coiled-coil-containing protein): is active in, IBA | located in, TAS PMID:15548420; IDA PMID:16782229
- tubA (alpha tubulin): located in, TAS PMID:15548420
- tubB (beta tubulin): located in, TAS PMID:15548420
- tubC (gamma tubulin): located in, IDA PMID:9275182; IEA
- uae1 (ubiquitin activating enzyme E1): located in, TAS PMID:15548420

Genes annotated directly: located in, IEA (12):
abpD, bloc1s2, cenB, DDB_G0281111, DDB_G0287165, DDB_G0293032, DDB_G0293498, dynD, hspE-1, hspE-2, kif12, lis1

Genes annotated directly: is active in, IBA (7):
- DDB_G0276689 (hypothetical protein)
- DDB_G0276805 (hypothetical protein)
- DDB_G0277077 (UvrB/UvrC domain-containing protein)
- DDB_G0278845 (NDR family protein kinase)
- DDB_G0286065 (hypothetical protein)
- ndrD (NDR family protein kinase)
- xrcc2 (AAA ATPase domain-containing protein)

Further genes annotated to more specific terms (1):
- DDB_G0279649 (Arf GTPase activating protein)

Identifier: GO:0005813
Parent terms: is a microtubule organizing center
Child terms with annotated genes: pericentriolar material (2); centrosomal corona (7); spindle pole centrosome (2); centrosomal core (3)
